microRNA set: positive regulation of glial cell proliferation (GO:0060252)
Species: Mus musculus
Database: miEAA, GO Annotations mature

microRNAs (1):
mmu-miR-155-5p
